C4orf3
Homo sapiens, miEAA, miRTarBase mature

microRNAs (28):
- hsa-miR-1295b-3p
- hsa-miR-1914-5p
- hsa-miR-204-5p
- hsa-miR-211-5p
- hsa-miR-3186-5p
- hsa-miR-4252
- hsa-miR-4477a
- hsa-miR-4731-5p
- hsa-miR-5089-5p
- hsa-miR-548ac
- hsa-miR-548ae-3p
- hsa-miR-548ah-3p
- hsa-miR-548aj-3p
- hsa-miR-548am-3p
- hsa-miR-548aq-3p
- hsa-miR-548bb-3p
- hsa-miR-548d-3p
- hsa-miR-548h-3p
- hsa-miR-548j-3p
- hsa-miR-548x-3p
- hsa-miR-548z
- hsa-miR-5589-5p
- hsa-miR-619-5p
- hsa-miR-623
- hsa-miR-6506-5p
- hsa-miR-6734-3p
- hsa-miR-6807-5p
- hsa-miR-6889-3p
